# antibacterial humoral response

Organism: Homo sapiens
Source: miEAA, miRPathDB GO Biological process mature

microRNAs (2):
- hsa-miR-31-5p
- hsa-miR-138-5p
